Term: Brunner syndrome
Species: Homo sapiens
Database: DISEASES (Jensen lab), knowledge channel; confidence from 1 to 5
Description: An amino acid metabolic disorder characterized by recessive X-linked inheritance, impaired monoamine metabolism, impulsive aggressiveness and mild mental retardation that has material basis in mutation in the MAOA gene on chromosome Xp11.
Identifier: DOID:0060693
Synonyms: BRNRS; MAOA-RELATED CONDITION; monoamine oxidase A deficiency
Parent terms: is a X-linked recessive disease; is a intellectual disability; is a impulse control disorder; is a syndrome; is a amino acid metabolic disorder

Genes annotated directly (1):
- MAOA (monoamine oxidase A): confidence 5, MedlinePlus
